TGF-beta receptor (TGFBR)
Therapeutic Target Database, clinical trial target



Drugs by highest clinical status
Phase 1: GC-1008 (modulator)
